Coloboma Of Iris
Homo sapiens, Harmonizome dataset DisGeNET Gene-Disease Associations

Link: https://www.disgenet.org/browser/0/1/0/C0240063
Set type: disease
Association: gene-disease associations curated from genetic association studies
Measurement: genetic association by data aggregation from genome-wide association and other genetic association studies

Genes (151):
AAAS, ACTB, ACTG1, ADA2, ADNP, AHI1, ALG2, ALG3, ALX3, ANK1, ARL13B, ARL3, ARMC9, ATP6V1A, B3GALNT2, B3GLCT, B3GNT1, B9D1, BCOR, BMP4, C12orf57, CC2D2A, CCDC22, CDON, CENPF,
CEP104, CEP120, CEP290, CEP41, CHD7, CHN1, COL25A1, COL4A1, COX7B, CPLANE1, CRIPTO, CRPPA, CRYAA, CRYBA4, CRYBB1, CRYBB2, CRYGC, CRYGD, CSPP1, DACT1, DAG1, DHCR7, DISP1, DLL1, ERF,
FGF3, FGF8, FGFR1, FGFR2, FKRP, FKTN, FLI1, FLNA, FOXH1, GAS1, GDF3, GJA8, GLI2, GMPPA, GNAQ, GRN, HCCS, HRAS, HYLS1, IGBP1, IL17RA, INPP5E, KATNIP, KIAA0586, KIFBP,
KRAS, LARGE1, LETM1, LRP2, MAF, MAFB, MBTPS2, MKS1, MMP14, MMP2, MPDZ, MYOC, NAA10, NDUFB11, NELFA, NODAL, NOTCH2, NOTCH3, NPHP1, NRAS, NSD2, PAX6, PIBF1, PNPLA6, POGZ,
POLR1C, POLR1D, POMGNT1, POMGNT2, POMK, POMT1, POMT2, PORCN, PRR12, PTCH1, PTCH2, PUF60, RB1, RBP4, ROR1, RPGRIP1L, RSPO2, RXYLT1, SALL1, SALL4, SEMA3E, SHH, SIN3A, SIX3, SMCHD1,
SMO, SOX2, SRD5A3, SUFU, TBX22, TCOF1, TCTN1, TCTN2, TENM3, TFAP2A, TGIF1, TMEM138, TMEM216, TMEM231, TMEM237, TMEM67, TRAPPC11, TSC1, TSC2, VPS13B, WASHC5, WNT3, YAP1, ZEB2, ZIC2,
ZNF423
